Experiment (factor, PMID, method, cell type, species): ZNF652 21678463 CHIPCHIP ZR751 HUMAN
Species: Homo sapiens
Database: ChEA3, literature ChIP-seq library
Content: genes bound by the factor in one published ChIP-seq study

Putative targets (105):
ADCY6, ALDH18A1, APCDD1L, AVPR1B, BGLAP, CCDC183, CDR1, CENPE, CFD, CNTN2, CRIP2, CRISP2, CRLS1, CSMD3, DENND6B, DNAJB4, DUSP10, EDA, EEF2, EFNA4, ERGIC1, FAM133A, FAM20B, FAT4, FKBP14,
FOXC2, FOXP1, GALNS, GIMAP5, GJA3, GRHL3, GRID2, GSX1, H2AX, HADHA, HIVEP1, HSPB1, HYAL1, IGFALS, IGSF11, IMPG2, IRF2BP1, JPH1, LCE3B, LCE3C, LDLR, LRRC28, MRPS34, MS4A13, MYO1G,
MYOG, NCDN, NT5DC1, NUP153, OCEL1, OR5AK2, OR8H1, OR8I2, PAQR9, PHTF2, PLPP7, PLXDC2, PNPLA7, PPA1, PPOX, PPP1R10, PPP1R16A, PPP2R5B, PPP3CA, PTRH1, PUS10, QKI, ROBO1, RPS5, RUNDC3A,
SIX5, SLC25A42, SLC35F1, SLC6A6, SNX14, SNX31, SPDEF, SSNA1, STAG1, TBCCD1, TIA1, TMEM147, TMEM192, TMEM95, TNFRSF1A, TNFRSF6B, TOE1, TPSD1, TRAF3IP2, TRPS1, TTC5, U2AF1L4, UPRT, USP20, USP47,
VIP, WDR27, WNT7A, ZNF14, ZNF768
